Abnormal lateral ventricle morphology
Homo sapiens, Human Phenotype Ontology gene annotations

A morphological anomaly of the lateral ventricle.

Identifier: HP:0030047
Synonyms: Abnormality of lateral ventricle
Parent terms: is a Abnormal cerebral ventricle morphology
Child terms with annotated genes: Lateral ventricle dilatation (106); Colpocephaly (41); Slit-like lateral ventricle (2)

Genes with this phenotype in their diseases (5):
- EP300 (EP300 lysine acetyltransferase): Rubinstein-Taybi syndrome due to EP300 haploinsufficiency (ORPHA:353284, occasional)
- CREBBP (CREB binding lysine acetyltransferase): Rubinstein-Taybi syndrome due to CREBBP mutations (ORPHA:353277, occasional)
- ACP5 (acid phosphatase 5, tartrate resistant): Spondyloenchondrodysplasia (ORPHA:1855, occasional)
- PIGG (phosphatidylinositol glycan anchor biosynthesis class G (EMM blood group)): Early-onset epilepsy-intellectual disability-brain anomalies syndrome (ORPHA:488635, frequent)
- ALG13 (ALG13 UDP-N-acetylglucosaminyltransferase subunit): ALG13-CDG (ORPHA:324422, occasional)

Further genes annotated to more specific terms (141):
GCDH, RAC1, COG1, DCX, SATB1, KDM6A, PUS3, NDUFB11, ALDH6A1, FANCI, PTPN23, RAB3GAP1, EIF2B5, TUBA8, SNAPIN, HS6ST2, TREM2, TYROBP, BICD2, WSB2, ASXL3, NFIX, EBF3, PEX10, SLC4A10,
ZIC2, FRA10AC1, SNRPN, VPS51, GFM2, KMT2D, NRCAM, LARGE1, ATP6AP2, HNRNPH1, KAT6B, RNU7-1, ZIC1, ADNP, SEC31A, RNU6ATAC, NCAPG2, TNFRSF11A, VRK1, COG5, ALDH3A2, D2HGDH, SON, PPP1R12A, KDM1A,
RNU4-2, SPRED2, NDE1, PSAT1, KDM2B, GRN, SLC35A2, AARS2, TUBB3, HCCS, VPS13A, GPSM2, MDGA2, AHI1, YY1, COL4A2, DNM1, DHX37, ZEB2, ANKRD11, NADK2, COASY, DOCK6, KLHL15, RBMX,
ZNF148, KIF26A, ERMARD, MED25, NEK1, PIGA, CUX1, YIPF5, GAN, PEX2, PDHA1, KIAA0586, PPP2R5D, TAF8, RPS6KC1, DHCR7, MPDZ, SPG11, DTYMK, TMEM147, NOTCH3, COX7B, ARSI, USP18, FBXW11,
TTC5, KIAA0753, SMG9, PLXNA1, LONP1, SRPK3, PTPMT1, TMEM63B, EZH2, GTF3C3, EML1, MTHFS, PGAP3, NSD1, KCNJ6, WARS2, CLTC, ZRSR2, GLUL, RNU4ATAC, TUBB2B, KIDINS220, SMAD2, ZNF462, LIPT2,
ASPM, ALG2, ESAM, CCDC174, TAOK1, IFT56, KCTD1, ODC1, STAG2, ACBD6, MEF2C, CLCN3, GRIN1, MAPKAPK5, NAA80, CSPP1
